Organism: Gallus gallus
Source: Gene Ontology annotations
Aspect: molecular function
Evidence codes: IEA electronic annotation; ISS sequence or structural similarity

Genes annotated directly (1):
- AKR1A1 (aldo-keto reductase family 1 member A1): enables, ISS; IEA

GO term: S-nitrosoglutathione reductase (NADPH) activity
Catalysis of the reaction: H+ + NADPH + S-nitrosoglutathione = NADP+ + S-(hydroxysulfenamide)glutathione.
Identifier: GO:0160163
Parent terms: is a oxidoreductase activity, acting on the CH-OH group of donors, NAD or NADP as acceptor
